Compound: WAY-337359
Species: Homo sapiens
Database: Probes & Drugs

Targets (4):
- CAWG_05553: cellular pActivity 5.19
- KDM4E (lysine demethylase 4E): biochemical pActivity 4.55
- RORC (RAR related orphan receptor C): biochemical pActivity 5.43
- SKA: biochemical pActivity 4.49
